Compound: CHEMBL340384
Species: Homo sapiens
Database: DSigDB
Evidence: kinase inhibitor profiling, Roche panel

Targets (2):
- ROCK2 (Rho associated coiled-coil containing protein kinase 2): Ki 3.16228 nM
- ROCK1 (Rho associated coiled-coil containing protein kinase 1): Ki 12.5893 nM
